Organism: Homo sapiens
Source: miEAA, GO Annotations indirect mature

microRNAs (1):
- hsa-miR-1180-3p

microRNA set: regulation of type IV hypersensitivity (GO:0001807)
